Set: von Willebrand Factor
Species: Homo sapiens
Database: Harmonizome dataset dbGAP Gene-Trait Associations
Set type: trait
Association: gene-trait associations curated from genetic association studies
Measurement: genetic association by data aggregation from genome-wide association and other genetic association studies

Genes (9):
- GPD2 (glycerol-3-phosphate dehydrogenase 2)
- EGFLAM (EGF like, fibronectin type III and laminin G domains)
- EPB41L4A (erythrocyte membrane protein band 4.1 like 4A)
- ANKRD6 (ankyrin repeat domain 6)
- CDH2 (cadherin 2)
- SIPA1L1 (signal induced proliferation associated 1 like 1)
- PSMD1 (proteasome 26S subunit, non-ATPase 1)
- MYO10 (myosin X)
- DTHD1 (death domain containing 1)
